Organism: Drosophila melanogaster
Source: Gene Ontology annotations
Aspect: biological process
Evidence codes: IMP mutant phenotype

Genes annotated directly (1):
- stx (stuxnet): involved in, IMP PMID:27326929

GO term: proteasomal ubiquitin-independent protein catabolic process
The chemical reactions and pathways resulting in the breakdown of a protein or peptide by hydrolysis of its peptide bonds that is mediated by the proteasome but do not involve ubiquitin.
Identifier: GO:0010499
Parent terms: is a proteasomal protein catabolic process
